# KCNK3

Organism: Homo sapiens
Source: miEAA, miRTarBase mature

microRNAs (44):
hsa-miR-1207-5p, hsa-miR-1233-5p, hsa-miR-149-3p, hsa-miR-150-5p, hsa-miR-1909-3p, hsa-miR-30c-1-3p, hsa-miR-30c-2-3p, hsa-miR-3180, hsa-miR-3180-3p, hsa-miR-3184-5p, hsa-miR-3196, hsa-miR-3199, hsa-miR-3621, hsa-miR-365a-5p, hsa-miR-365b-5p, hsa-miR-3691-3p, hsa-miR-423-5p, hsa-miR-4265, hsa-miR-4296, hsa-miR-4322, hsa-miR-4651, hsa-miR-4707-5p, hsa-miR-4728-5p, hsa-miR-4763-3p, hsa-miR-608,
hsa-miR-6722-3p, hsa-miR-6731-5p, hsa-miR-6732-5p, hsa-miR-6752-5p, hsa-miR-6756-5p, hsa-miR-6766-5p, hsa-miR-6778-3p, hsa-miR-6778-5p, hsa-miR-6785-5p, hsa-miR-6788-5p, hsa-miR-6814-5p, hsa-miR-6816-5p, hsa-miR-6825-5p, hsa-miR-6842-5p, hsa-miR-6878-5p, hsa-miR-6883-5p, hsa-miR-7110-5p, hsa-miR-8052, hsa-miR-8085
